# positive regulation of anaphase-promoting complex-dependent catabolic process

Organism: Candida albicans SC5314
Source: Gene Ontology annotations
Aspect: biological process
Evidence codes: IBA biological aspect of ancestor

Any process that activates or increases the frequency, rate or extent of anaphase-promoting complex-dependent catabolic process.

Genes annotated directly (3):
- CAALFM_C304870WA (uncharacterized protein): involved in, IBA
- CDC20 (ubiquitin-protein transferase activating protein): involved in, IBA
- CDH1 (Cdh1p): involved in, IBA

Identifier: GO:1905786
Parent terms: is a positive regulation of proteasomal ubiquitin-dependent protein catabolic process; is a regulation of anaphase-promoting complex-dependent catabolic process
Regulates: positively regulates anaphase-promoting complex-dependent catabolic process
